SNU-C1
Homo sapiens, Enrichr library DepMap CRISPR GeneDependency CellLines 2023

Set type: genes whose CRISPR knockout reduces the fitness of a cancer cell line
Resource: https://depmap.org/

Genes (505):
CTBP2, ZDHHC7, FAM50A, SLC25A26, ANTXR1, FAIM, SMARCD1, SLC7A1, MED7, SMG1, KGD4, SCNM1, IL20RA, IL18, HNRNPA1L2, LYRM7, KRT8, SRRD, NCOA4, PPP4R3A, MGAT4A, TRIB1, SLTM, ZFC3H1, ATP5ME,
PAPOLA, PFAS, VCPIP1, CIMIP2A, SNX16, PCGF1, GNAQ, SNX25, ATG3, HNRNPA1, LCN10, HNRNPD, MRPS6, C1orf87, UBE2Q1, ZNF322, ICE2, SPOPL, PPCS, FASN, SLC20A1, STIMATE, TMEM208, STXBP3, POT1,
AGL, UBC, FAAP20, LGALS9, BTAF1, ACVR1, KRTAP5-1, MRPL16, LCN15, ATXN10, JMJD6, UBE2V1, FARS2, CABIN1, MIX23, NASP, LSM12, TAF5L, COIL, CCNC, PRB4, SLC25A31, PRKACA, TUBE1, IRS2,
CCND3, CD177, UBA5, MAP3K8, GRID2, NIBAN2, PNISR, GTF2H5, UQCRB, MYB, NAF1, SOX9, KLHL41, RPL36A, CD58, NR0B2, SUZ12, ARHGDIA, LARP4, VCF2, PIK3CA, CSDE1, AKR1B15, FPGS, MBTPS2,
NOA1, CXorf58, EIF4A2, NMNAT1, CNPY2, EIF4H, CNN2, RPL23A, PCYT2, TREM1, ODR4, HMGN5, MRPL24, NACA2, MED24, TMEM167A, BCL9L, MIMS1, RARS2, C1orf146, PRDM10, GLMN, CNIH4, CNIH1, LARS2,
CDIN1, FCRL4, PRCC, SUCLA2, ARMCX6, RICTOR, PNKP, SSBP3, PMM2, ZFP69, ANKRD36, ACSL4, CERS2, PICALM, LTF, GRHL2, OSBPL2, HESX1, PTBP1, TEN1, H4C7, MRPL28, WBP4, ZC3H12C, CIMAP3,
WFDC9, HNF1A, LCE1F, PCDHA12, C10orf88, JUNB, SNRPA, STK40, MRPL20, CTNNB1, DRAP1, TIMM17A, KRABD5, MRE11, RPL21, G3BP1, YWHAZ, CNOT9, RPL7L1, KMT5B, ATF1, STX4, CEND1, TTC7A, TAF1D,
ERLIN1, MTHFD1, COX6C, MALL, SINHCAF, PNPLA8, ADSS2, DNAJA1, ZNF529, ARMH3, EDC4, ODF2L, G3BP2, KIFBP, SAMD4B, KDM1A, H3C1, ARID2, TACC3, IFNGR1, BPNT1, BMPR1A, CDK13, COMMD6, SREBF1,
MED10, KLF5, MRPS18B, C8orf33, SMAD4, HYDIN, LIN54, OGA, HAPSTR1, AMY2A, FBXL3, NPEPPS, WAC, IKBKG, STAMBP, MRPL48, ALG6, AGPAT2, SLC6A8, IREB2, CXXC1, RAB10, HNF4A, H4C9, GATA6,
NFIL3, SOCS5, TRAF7, GIPC2, PSG5, H2AC7, ZFX, CPD, WAPL, PRKAA1, DENND4C, MRPL42, SET, RPS2, PQBP1, MRPL14, SPRING1, ANXA2, FBXO11, SETDB1, TRIP10, NIT2, CRYBA1, OCIAD1, INTS4,
HK2, ABCA9, MCMBP, MED19, FBXW12, STN1, B3GALNT1, CAD, LEMD2, NCDN, EPC2, CATSPERT, ZNF692, DSTN, BRAT1, LCN1, NUCB2, BLTP2, ZNF143, ARPC2, KRT12, ZNF429, DOT1L, SLFNL1, CDK10,
IQGAP1, PTTG1, ITPK1, SPINT1, GPR34, WDR70, PLCZ1, ZC3H4, KERA, SLC4A7, EEF1A1, CSK, AP1G1, PRRC2C, MRPL47, ZNF37A, ITM2B, NAMPT, BLTP1, RHPN1, PMVK, PIK3R4, H3C11, POC1B, IFITM2,
TIPARP, THOC6, ALPK3, UMPS, MRPL9, IDI1, ZC3H11A, ISYNA1, KIF18B, INTS15, ESCO2, C9orf78, FURIN, CRYGS, DEFB125, LYSET, AZGP1, SMG8, LTAP1, SNX1, RBM12, CDC42SE1, FDFT1, CHKA, WDR73,
RPL13A, ZNF217, NFKBIE, IGFL3, MATR3, PLEC, PI4KB, CETN3, KRTAP5-3, IGF1R, ACACA, TCF7L2, SLX9, LCE2C, TOMM7, MTA2, UBAP2L, CYP2C18, TMOD4, DDA1, C8orf88, ATP6V0E1, CD46, NPPC, MRPL51,
CISD2, CDK6, HENMT1, TWNK, ORC3, COX15, RCOR1, ATG9A, ZNF844, RPRD1A, RANBP9, RPL35A, CRAMP1, SACK1D, FCGR1A, FEM1B, RING1, TAF6L, HSD17B10, MED13L, SELENOK, SNRPD3, WDR36, RAB18, CCNB2,
CSNK2A1, EIF1AY, NPM1, MAP3K7, RPSA, ANKFY1, MRPL15, TADA2A, RNF11, VDAC3, IL33R, STRIP1, DNAJC7, RPL6, KRTAP17-1, RBM47, BRPF1, ZBTB7A, MTIF2, MIB1, PLA2G4D, MAP3K2, MED15, MAPKAP1, MDM2,
RPS10, DNLZ, KAT2A, MAPKAPK5, MRPL11, NFATC2IP, MROH6, LIN9, IRF2BP2, ADAT3, AASDHPPT, ZNF57, MTFMT, BNIP2, MSMO1, CMIP, XRCC2, FAM25A, COASY, SOWAHC, YAP1, ASAH1, PPP6R3, ANKRD49, ZBTB7B,
MICOS10, MRPL23, VPS52, CCL13, CHD1, MSH4, CALM2, CCT6B, TOX4, CARS2, RAB11A, KRTAP10-9, ZNF486, INO80C, RNF168, GART, NDUFA5, QRSL1, MAP2K1, EFR3A, LLPH, RNASEK, UFC1, BAG4, RFK,
CD276, MEAF6, BKGD, SLC5A3, METTL1, CTC1, ATIC, AQP7, DHX30, VPS36, INTS14, RPL15, TAFAZZIN, TUBB4B, H2BC26, RABIF, ADAM21, TADA3, RANBP3, ATP2B1, CDX2, SHLD2, POLR2M, SLC2A1, COG2,
TADA2B, MEPE, ZNF69, PPARG, RNF170, PPIH, EED, RAB21, PHYHD1, HSF1, SPRR1B, EPCAM, DHODH, MRPS25, CRYGD, MMGT1, PIK3CD, RRN3, HAPLN2, ST13, BOLA1, HSDL2, PDCL2, FBXL6, ENO1,
MRPL19, CMTM6, ARSB, ARHGEF5, GFM1
